Organism: Homo sapiens
Source: MSigDB 2026.2.Hs, GO biological process

Members (50):
RANGRF SCN10A DCN TBX5 GOT1 CAV3 GNAQ SRC BOK NTSR1 ANK3 HCN4 KDR PTPN3 SMAD7 NPFF GJA5 CREB1 TSPO MIR26A1 MIR208A NEDD4L CLCN2 KISS1 PARP1
CAMK2D SLMAP TRPM4 GPD1L LRRK2 HCN1 BCL2 TRPC4 SCN1B MIR1-1 FZD9 SCN2B ABCD1 MYOC HCN2 IFI6 SCN3B ADCY10 B2M KISS1R HCN3 FHL1 MLLT11 SCN5A ALB

Gene set: GOBP_REGULATION_OF_MEMBRANE_DEPOLARIZATION
regulation of membrane depolarization
Exact source: GO:0003254
